nicotinamide nucleotide metabolic process
Canis lupus familiaris, Gene Ontology annotations

The chemical reactions and pathways involving nicotinamide nucleotides, any nucleotide that contains combined nicotinamide.

Identifier: GO:0046496
Synonyms: nicotinamide nucleotide metabolism
Parent terms: is a nucleotide metabolic process; is a pyridine-containing compound metabolic process
Child terms with annotated genes: glycolytic process (69); NADP+ metabolic process (22); nicotinamide nucleotide biosynthetic process (17); NAD+ metabolic process (34)
Aspect: biological process
Evidence codes: IEA electronic annotation; ISS sequence or structural similarity

Genes annotated directly (3):
- GCK (glucokinase): involved in, IEA
- NAXE (NAD(P)HX epimerase): involved in, IEA; ISS
- NAXD (NAD(P)HX dehydratase): involved in, IEA

Further genes annotated to more specific terms (120):
- A0A8I3Q7R7
- A0A8I3N5H2
- ALDH1L2 (aldehyde dehydrogenase 1 family member L2)
- A0A8I3N486
- A0A8I3S9R2
- ASPDH (aspartate dehydrogenase domain containing)
- RBKS (ribokinase)
- NMNAT1 (nicotinamide nucleotide adenylyltransferase 1)
- A0A8I3PS87
- PGK2 (phosphoglycerate kinase 2)
- ALDOB (aldolase, fructose-bisphosphate B)
- SLC25A13 (solute carrier family 25 member 13)
- A0A8I3QBL2
- HKDC1 (hexokinase domain containing 1)
- NOCT (nocturnin)
- PFKL (phosphofructokinase, liver type)
- TKT (transketolase)
- A0A8I3MEA4
- LOC477441 (glyceraldehyde-3-phosphate dehydrogenase-like)
- PKM (pyruvate kinase M1/2)
- A0A8I3PH64
- A0A8I3P771
- SLC25A51 (solute carrier family 25 member 51)
- A0A8I3P6L0
- ALDOC (aldolase, fructose-bisphosphate C)
- LOC106560188 (glyceraldehyde-3-phosphate dehydrogenase-like)
- A0A8I3QPR4
- KMO (kynurenine 3-monooxygenase)
- GOT1 (glutamic-oxaloacetic transaminase 1)
- UCP2 (uncoupling protein 2)
- PGAM1 (phosphoglycerate mutase 1)
- KYNU (kynureninase)
- A0A8I3P8S6
- LOC100683724 (glyceraldehyde-3-phosphate dehydrogenase-like)
- A0A8I3N1E7
- NUDT12 (nudix hydrolase 12)
- ACO1 (aconitase 1)
- ENO1 (enolase 1)
- NNMT (nicotinamide N-methyltransferase)
- H6PD (hexose-6-phosphate dehydrogenase/glucose 1-dehydrogenase)
- FMO2 (flavin containing dimethylaniline monoxygenase 2)
- A0A8I3RTT0
- SLC25A18 (solute carrier family 25 member 18)
- PKLR (pyruvate kinase L/R)
- PNP (purine nucleoside phosphorylase)
- QPRT (quinolinate phosphoribosyltransferase)
- NAMPT (nicotinamide phosphoribosyltransferase)
- LOC102151775 (glyceraldehyde-3-phosphate dehydrogenase-like)
- NMNAT2 (nicotinamide nucleotide adenylyltransferase 2)
- RPE (ribulose-5-phosphate-3-epimerase)
- HK1 (hexokinase 1)
- LOC106558132 (glyceraldehyde-3-phosphate dehydrogenase-like)
- GPD2 (glycerol-3-phosphate dehydrogenase 2)
- LOC481849 (glyceraldehyde-3-phosphate dehydrogenase-like)
- A0A8I3S0H7
- ENO4 (enolase 4)
- PFKP (phosphofructokinase, platelet)
- LOC106558049 (glyceraldehyde-3-phosphate dehydrogenase-like)
- SLC25A22 (solute carrier family 25 member 22)
- PGD (phosphogluconate dehydrogenase)
- HK2 (hexokinase 2)
- A0A8I3N6A4
- A0A8I3RUK5
- LOC100688969 (glyceraldehyde-3-phosphate dehydrogenase-like)
- NNT (nicotinamide nucleotide transhydrogenase)
- A0A8I3NSX3
- NAPRT (nicotinate phosphoribosyltransferase)
- PARP14 (poly(ADP-ribose) polymerase family member 14)
- NADK (NAD kinase)
- GAPDH (glyceraldehyde-3-phosphate dehydrogenase)
- PGK1 (phosphoglycerate kinase 1)
- NUDT17 (nudix hydrolase 17)
- ADPGK (ADP dependent glucokinase)
- A0A8I3PZE8
- A0A8I3ML02
- LOC119877479 (glyceraldehyde-3-phosphate dehydrogenase)
- HK3 (hexokinase 3)
- NADK2 (NAD kinase 2, mitochondrial)
- AFMID (arylformamidase)
- SLC25A12 (solute carrier family 25 member 12)
- A0A8I3P4M1
- BPGM (bisphosphoglycerate mutase)
- IDO2 (indoleamine 2,3-dioxygenase 2)
- NMNAT3 (nicotinamide nucleotide adenylyltransferase 3)
- A0A8I3P3Q2
- ALDOA (aldolase, fructose-bisphosphate A)
- A0A8I3S562
- TPI1 (triosephosphate isomerase 1)
- TALDO1 (transaldolase 1)
- RPIA (ribose 5-phosphate isomerase A)
- A0A8I3NC10
- A0A8I3P2H8
- PFKM (phosphofructokinase, muscle)
- A0A8I3PHH5
- PGLS (6-phosphogluconolactonase)
- HAAO (3-hydroxyanthranilate 3,4-dioxygenase)
- LOC102154094 (glyceraldehyde-3-phosphate dehydrogenase-like)
- G6PD (glucose-6-phosphate dehydrogenase)
- VCP (valosin containing protein)
- A0A8I3N362
- A0A8I3NBV4
- ENO2 (enolase 2)
- MDH1B (malate dehydrogenase 1B)
- SLC25A11 (solute carrier family 25 member 11)
- A0A8I3NQC7
- IDH2 (isocitrate dehydrogenase (NADP(+)) 2)
- A0A8I3P8C1
- IDO1 (indoleamine 2,3-dioxygenase 1)
- PRPS2 (phosphoribosyl pyrophosphate synthetase 2)
- GPI (glucose-6-phosphate isomerase)
- PGAM2 (phosphoglycerate mutase 2)
- GAPDHS (glyceraldehyde-3-phosphate dehydrogenase, spermatogenic)
- ENO3 (enolase 3)
- SHPK (sedoheptulokinase)
- IDH1 (isocitrate dehydrogenase (NADP(+)) 1)
- PC (pyruvate carboxylase)
- NADSYN1 (NAD synthetase 1)
- A0A8I3MN01
- SARM1 (sterile alpha and TIR motif containing 1)
- A0A8I3MNX6
